Irf5 (interferon regulatory factor 5)
Mus musculus, RegNetwork

Targets (52):
H2-Q1 Mt2 Traf3 Ccl3 2410137M14Rik Irf8 Tlr7 Il6 B2m Il12b Irf4 Gbp2b Irf1 Nfatc2 Oas1h Vcam1 H2-M10.6 H2-M3 H2-M10.3 Il12a Irak1 H2-Aa Icam1 Fcgr1 Cd44
Zfp764 Irf7 Ccl4 H2-Q4 Oas1d Oas1f Traf6 Oas3 Irf9 H2-M9 Ubc H2-M10.1 Irf6 Tbk1 Oas1e Oasl1 Tnf Pml H2-M10.5 H2-M11 Irf2 Il1b Ccl5 Myd88 Stat1
H2-M1 H2-K1
